# apoptotic chromosome condensation

Organism: Rattus norvegicus
Source: Gene Ontology annotations
Aspect: biological process
Evidence codes: IBA biological aspect of ancestor; IDA direct assay; IEA electronic annotation; IMP mutant phenotype; ISO sequence orthology

The compaction of chromatin during apoptosis.

Genes annotated directly (6):
- Acin1 (apoptotic chromatin condensation inducer 1): involved in, ISO
- Dffb (DNA fragmentation factor subunit beta): involved in, ISO
- Ern2 (endoplasmic reticulum to nucleus signaling 2): involved in, IEA; ISO
- Gper1 (G protein-coupled estrogen receptor 1): involved in, IDA PMID:23907461
- Kdm4a (lysine demethylase 4A): involved in, IMP PMID:24747049
- Top2a (DNA topoisomerase II alpha): involved in, IBA; ISO

Identifier: GO:0030263
Synonyms: pyknosis
Parent terms: is a chromosome condensation; part of apoptotic nuclear changes
